# regulation of neurotransmitter receptor localization to postsynaptic specialization membrane

Organism: Sus scrofa
Source: Gene Ontology annotations
Aspect: biological process
Evidence codes: IBA biological aspect of ancestor; IEA electronic annotation

Any process that modulates the frequency, rate or extent of neurotransmitter receptor localization to postsynaptic specialization membrane.

Genes annotated directly: involved in, IEA (8):
ADAM10 IQSEC2 NBEA OGT RAP1A TMEM108 TRAF6 VPS26B

Genes annotated directly: involved in, IBA (4):
- GPC4 (glypican 4)
- GPC6 (glypican 6)
- NETO1 (neuropilin and tolloid like 1)
- NETO2 (neuropilin and tolloid like 2)

Identifier: GO:0098696
Parent terms: is a regulation of biological quality; is a regulation of protein localization to synapse; is a regulation of receptor localization to synapse; is a regulation of protein localization to cell periphery; is a regulation of protein localization to membrane
Regulates: regulates neurotransmitter receptor localization to postsynaptic specialization membrane
